C3 Glomerulopathy 3
Homo sapiens, Rat Genome Database disease ontology annotations

Identifier: DOID:9008867
Synonyms: C3G3; C3 GLOMERULONEPHRITIS; CFHR5 deficiency; CFHR5 nephropathy; CFHR5-RELATED DISORDERS; nephropathy due to CFHR5 deficiency
Parent terms: is a membranoproliferative glomerulonephritis
Evidence codes: IAGP association of genotype and phenotype

Genes annotated directly (4):
- CFH (complement factor H): IAGP from ClinVar PMID:11158219; IAGP from ClinVar PMID:11170895; IAGP from ClinVar PMID:11978762; 2 more
- CFI (complement factor I): IAGP from ClinVar; IAGP from ClinVar PMID:22710145
- CFHR5 (complement factor H related 5): IAGP from ClinVar; IAGP from OMIM; IAGP from ClinVar PMID:17000000; 1 more
- C3 (complement C3): IAGP from ClinVar PMID:14639503; IAGP from ClinVar PMID:17634448; IAGP from ClinVar PMID:18796626; 21 more
